Organism: Caenorhabditis elegans
Source: Gene Ontology annotations
Aspect: molecular function
Evidence codes: IEA electronic annotation; ISS sequence or structural similarity

Genes annotated directly (1):
- pyr-1: enables, IEA; ISS

GO term: carbamoyl-phosphate synthase (ammonia) activity
Catalysis of the reaction: 2 ATP + hydrogencarbonate + NH4+ = 2 ADP + carbamoyl phosphate + 2 H+ + phosphate.
Identifier: GO:0004087
Synonyms: carbamoyl phosphate synthase (ammonia) activity
Parent terms: is a ligase activity, forming carbon-nitrogen bonds
